Organism: Homo sapiens
Source: CellMarker 2.0
Tissue: Germ
Condition: normal

Marker genes (2):
- NCAM1 (neural cell adhesion molecule 1): reported as NCAM; company (PMID )
- NOTCH1 (notch receptor 1): company (PMID )

Cell type: Ectoderm cell, Germ
Cell Ontology: CL:0000221
